Organism: Rattus norvegicus
Source: miEAA, GO Annotations indirect mature

microRNAs (8):
- rno-miR-138-5p
- rno-miR-9a-5p
- rno-miR-34a-5p
- rno-miR-140-5p
- rno-miR-200a-3p
- rno-miR-141-3p
- rno-miR-93-5p
- rno-miR-133a-5p

microRNA set: negative regulation of I-kappaB kinase/NF-kappaB signaling (GO:0043124)
